hyperinsulinism
Rattus norvegicus, Alliance of Genome Resources disease annotations

A syndrome with excessively high INSULIN levels in the BLOOD. It may cause HYPOGLYCEMIA. Etiology of hyperinsulinism varies, including hypersecretion of a beta cell tumor (INSULINOMA); autoantibodies against insulin (INSULIN ANTIBODIES); defective insulin receptor (INSULIN RESISTANCE); or overuse of exogenous insulin or HYPOGLYCEMIC AGENTS.

Identifier: DOID:2018
Synonyms: Compensatory Hyperinsulinemia; Endogenous Hyperinsulinism; Exogenous Hyperinsulinism; Hyperinsulinemia
Parent terms: is a endocrine pancreas disease; is a syndrome; is a glucose metabolism disease
Child terms with annotated genes: Insulin Resistance (23)
Evidence codes: IAGP association of genotype and phenotype; IDA direct assay; IEA electronic annotation; IEP expression pattern; IMP mutant phenotype

Associated genes (208):
- Akt2 (AKT serine/threonine kinase 2): implicated via orthology, IEA based on AKT2 (Hsa)
- Atm: implicated via orthology, IEA based on ATM (Hsa) | marker, IEP PMID:18534819
- Prl8a5: marker via orthology, IEA based on PRL (Hsa)
- Casp8: marker, IEP PMID:29748970
- Prl3b1 (prolactin family 3, subfamily B, member 1): marker via orthology, IEA based on PRL (Hsa)
- Sod3: marker via orthology, IEA based on SOD3 (Hsa)
- Klk1b3 (kallikrein 1-related peptidase B3): implicated via orthology, IEA based on KLK1 (Hsa)
- Mc4r: implicated, IMP PMID:24400148; IMP (Mc4r<m1Hubr>) PMID:24400148 | marker, IEP PMID:35945320
- Klk1c12: implicated via orthology, IEA based on KLK1 (Hsa)
- Mifl2: marker via orthology, IEA based on MIF (Hsa)
- Atp1a2: implicated via orthology, IEA based on ATP1A2 (Hsa)
- Prl2c1 (prolactin family 2, subfamily C, member 1): marker via orthology, IEA based on PRL (Hsa)
- Pdx1: marker, IEP PMID:16046294
- Cd36: implicated, IMP PMID:11175782; IMP PMID:25477422
- Apoc3: marker, IEP PMID:15007394
- Pon1: implicated via orthology, IEA based on PON1 (Hsa)
- Lep: implicated, IMP PMID:22948215; IMP PMID:23800849; IMP (Lep<em1Sage>) PMID:22948215; 1 more | marker, IEP PMID:19296906 | marker via orthology, IEA based on LEP (Hsa)
- Klk1c9: implicated via orthology, IEA based on KLK1 (Hsa)
- Tlr4: marker via orthology, IEA based on TLR4 (Hsa)
- Fas: marker, IEP PMID:29522769
- Prkcq: marker, IEP PMID:8826977; IEP PMID:10923637; IEP PMID:9000691
- Hp: marker via orthology, IEA based on HP (Hsa)
- Sirt4: marker, IEP PMID:20651844
- Coq2: marker, IEP PMID:26296322
- Il6: implicated via orthology, IEA based on IL6 (Hsa) | implicated, IDA PMID:19328014 | marker, IEP PMID:21826222
- Klk1c6: implicated via orthology, IEA based on KLK1 (Hsa)
- Ppargc1b: marker, IEP PMID:26394137 | marker via orthology, IEA based on PPARGC1B (Hsa)
- Srebf1: marker, IEP PMID:17241878; IEP PMID:26394137 | implicated via orthology, IEA based on SREBF1 (Hsa)
- Prkaa1: implicated, IDA PMID:22231922
- Pfkfb1: marker, IEP PMID:9705027
- Igfbp3: implicated via orthology, IEA based on IGFBP3 (Hsa)
- Il6r: marker via orthology, IEA based on IL6R (Hsa)
- Bad: implicated, IDA PMID:21385329
- Foxo1: marker, IEP PMID:16041833
- Ucp1: implicated via orthology, IEA based on UCP1 (Hsa)
- Acacb: marker, IEP PMID:26394137 | implicated, IDA PMID:16485039
- Ikbkb: marker, IEP PMID:19073766
- Cyp2r1 (cytochrome P450, family 2, subfamily r, polypeptide 1): implicated via orthology, IEA based on CYP2R1 (Hsa)
- Xbp1 (X-box binding protein 1): marker, IEP PMID:26394137
- Lepr: implicated, IAGP PMID:25961052; IAGP PMID:14756693; IMP PMID:26537785; 3 more | implicated via orthology, IEA based on LEPR (Hsa)
- Mif: marker via orthology, IEA based on MIF (Hsa)
- Ccl12: implicated via orthology, IEA based on CCL2 (Hsa)
- Zbtb16: implicated, IAGP PMID:16045236
- Ptprf: implicated via orthology, IEA based on PTPRF (Hsa)
- Vwf: marker via orthology, IEA based on VWF (Hsa)
- Lpin1: marker via orthology, IEA based on LPIN1 (Hsa)
- Prl8a7: marker via orthology, IEA based on PRL (Hsa)
- Tnfrsf1a: marker via orthology, IEA based on TNFRSF1A (Hsa)
- Gsta4: marker via orthology, IEA based on GSTA4 (Hsa)
- Irs2: implicated via orthology, IEA based on IRS2 (Hsa)
- Ddc: marker via orthology, IEA based on DDC (Hsa)
- Ptgis: marker, IEP PMID:16528409
- Prkcd: marker, IEP PMID:8826977; IEP PMID:12217885
- Mif-ps1: marker via orthology, IEA based on MIF (Hsa)
- Il18: marker via orthology, IEA based on IL18 (Hsa)
- Htr2a: implicated via orthology, IEA based on HTR2A (Hsa)
- Serpina1: marker via orthology, IEA based on SERPINA1 (Hsa)
- Igfbp2 (insulin-like growth factor binding protein 2): implicated via orthology, IEA based on IGFBP2 (Hsa)
- Shc1: marker via orthology, IEA based on SHC1 (Hsa)
- Cdkn1c: implicated via orthology, IEA based on CDKN1C (Hsa)
- Klf11: implicated via orthology, IEA based on KLF11 (Hsa)
- Arg1 (arginase 1): marker, IEP PMID:20593143
- Syn1: marker, IEP PMID:29566703
- Apln: marker, IEP PMID:17594060
- Klk1c4: implicated via orthology, IEA based on KLK1 (Hsa)
- Slc2a3: marker via orthology, IEA based on SLC2A3 (Hsa)
- Tnf: marker, IEP PMID:25016878 | implicated via orthology, IEA based on TNF (Hsa) | implicated, IDA PMID:14764603; IMP PMID:9832430
- Prkd1: implicated via orthology, IEA based on PRKD1 (Hsa)
- Fis1: marker, IEP PMID:24663492
- Ucp2: implicated via orthology, IEA based on UCP2 (Hsa)
- Prl7a3: marker via orthology, IEA based on PRL (Hsa)
- Socs1: implicated via orthology, IEA based on socs1a (Dre)
- Prl7a1l-ps1 (prolactin family 7, subfamily a, member 1 like, pseudogene): marker via orthology, IEA based on PRL (Hsa)
- Nfe2l2: marker via orthology, IEA based on NFE2L2 (Hsa)
- Klk1c10: implicated via orthology, IEA based on KLK1 (Hsa)
- Lipc: marker via orthology, IEA based on LIPC (Hsa) | implicated, IDA PMID:7047662
- Enpp1 (ectonucleotide pyrophosphatase/phosphodiesterase 1): implicated via orthology, IEA based on ENPP1 (Hsa)
- Ucp3: implicated via orthology, IEA based on UCP3 (Hsa)
- Gfpt1 (glutamine fructose-6-phosphate transaminase 1): implicated via orthology, IEA based on GFPT1 (Hsa) | marker, IEP PMID:16555472
- Pten: implicated, IDA PMID:18385463 | marker via orthology, IEA based on PTEN (Hsa) | marker, IEP PMID:18421022
- Acsl1: marker via orthology, IEA based on ACSL1 (Hsa)
- Fto: marker, IEP PMID:35945320 | implicated via orthology, IEA based on FTO (Hsa)
- Rbp4: marker via orthology, IEA based on RBP4 (Hsa) | marker, IEP PMID:21365528
- Prkcb: implicated, IDA PMID:12665248
- Nampt: marker via orthology, IEA based on NAMPT (Hsa)
- Dgat2: marker, IEP PMID:26394137
- Mapk3: implicated, IDA PMID:23349861
- Cat: implicated via orthology, IEA based on CAT (Hsa)
- Prkcz (protein kinase C, zeta): implicated via orthology, IEA based on PRKCZ (Hsa)
- Prdx3: marker, IEP PMID:27523322
- Gck: marker, IEP PMID:19039094 | implicated via orthology, IEA based on GCK (Hsa)
- Cst3: marker via orthology, IEA based on CST3 (Hsa)
- Plekhs1: marker, IEP PMID:27523322
- Tcf7l2: implicated via orthology, IEA based on TCF7L2 (Hsa)
- Serpine1: implicated, IDA PMID:26188590 | marker, IEP PMID:19776253
- Rb1: marker via orthology, IEA based on RB1 (Hsa)
- Hnf4a: implicated via orthology, IEA based on HNF4A (Hsa)
- Bche: marker via orthology, IEA based on BCHE (Hsa)
- Pik3r1: implicated via orthology, IEA based on PIK3R1 (Hsa) | implicated, IDA PMID:10426374
- Glud1: implicated via orthology, IEA based on GLUD1 (Hsa)
- Prl2a1: marker via orthology, IEA based on PRL (Hsa)
- Tf: marker, IEP PMID:17350134
- Kcnmb1: marker, IEP PMID:21425425
- Casp3: marker, IEP PMID:29748970
- Prkaa2: implicated via orthology, IEA based on PRKAA2 (Hsa)
- Mifl4: marker via orthology, IEA based on MIF (Hsa)
- Ar: implicated via orthology, IEA based on AR (Hsa)
- Cpb2: marker via orthology, IEA based on CPB2 (Hsa)
- Prl: marker via orthology, IEA based on PRL (Hsa)
- Nos3: marker, IEP PMID:18298918; IEP PMID:28946194
- Klk1c3: implicated via orthology, IEA based on KLK1 (Hsa)
- Pklr: marker, IEP PMID:26394137
- Hamp: marker, IEP PMID:17350134
- Gys1: implicated via orthology, IEA based on GYS1 (Hsa)
- Parl: implicated via orthology, IEA based on PARL (Hsa) | marker, IEP PMID:19859837
- Gip: marker, IEP PMID:8059006
- Irs1: implicated via orthology, IEA based on IRS1 (Hsa)
- Mttp: implicated via orthology, IEA based on MTTP (Hsa)
- Fabp4 (fatty acid binding protein 4): marker, IEP PMID:17391165
- Agtr1a: marker, IEP PMID:16565309
- Kcnj11 (potassium inwardly-rectifying channel, subfamily J, member 11): implicated via orthology, IEA based on KCNJ11 (Hsa)
- Aldh2: marker, IEP PMID:28688179
- Mlxipl: marker, IEP PMID:26394137
- Adipor1: marker, IEP PMID:16326833 | implicated via orthology, IEA based on ADIPOR1 (Hsa)
- Icam1: marker via orthology, IEA based on ICAM1 (Hsa)
- Sirt1 (sirtuin 1): implicated, IDA PMID:19996381
- Bscl2: implicated, IMP PMID:25934999; IMP (Bscl2<m1Kyo>) PMID:25934999
- Stk11: marker, IEP PMID:16352671
- Agtr2: marker, IEP PMID:22357959
- Ptpn1: implicated via orthology, IEA based on PTPN1 (Hsa) | marker, IEP PMID:19011046; IEP PMID:29929988
- Fasn: marker, IEP PMID:26394137
- Klk1c8: implicated via orthology, IEA based on KLK1 (Hsa)
- Il1b: marker, IEP PMID:29522769
- Acaca: marker, IEP PMID:26394137 | implicated, IDA PMID:16485039
- Hspd1: marker, IEP PMID:18948349
- Adipoq: marker, IEP PMID:16414018; IEP PMID:16041833; IEP PMID:21872431; 1 more
- Adipor2: marker, IEP PMID:16326833; IEP PMID:24797033; IEP PMID:30225267
- Ccl2: implicated via orthology, IEA based on CCL2 (Hsa) | marker, IEP PMID:17180354
- Ppp1r3a: implicated via orthology, IEA based on PPP1R3A (Hsa)
- Foxc2: implicated via orthology, IEA based on FOXC2 (Hsa)
- LOC120102174: marker via orthology, IEA based on MIF (Hsa)
- Pyy (peptide YY): implicated via orthology, IEA based on PYY (Hsa)
- Cd163: marker via orthology, IEA based on CD163 (Hsa)
- Nos2: marker, IEP PMID:22023455
- Klk1c2: implicated via orthology, IEA based on KLK1 (Hsa)
- Ireb2: marker, IEP PMID:25385842
- Hmox1: marker via orthology, IEA based on HMOX1 (Hsa)
- Prl7c1: marker via orthology, IEA based on PRL (Hsa)
- Vcam1: marker via orthology, IEA based on VCAM1 (Hsa)
- Pparg: implicated via orthology, IEA based on PPARG (Hsa)
- Inppl1: implicated, IMP PMID:12453826; IMP PMID:17327370
- Slc2a4: marker via orthology, IEA based on SLC2A4 (Hsa)
- Igfbp7 (insulin-like growth factor binding protein 7): marker via orthology, IEA based on IGFBP7 (Hsa)
- Agt: implicated via orthology, IEA based on AGT (Hsa)
- Gpx3: marker, IEP PMID:24361363
- Abcc8 (ATP binding cassette subfamily C member 8): implicated via orthology, IEA based on ABCC8 (Hsa)
- Ppargc1a: marker, IEP PMID:22658649; IEP PMID:26394137 | implicated via orthology, IEA based on PPARGC1A (Hsa)
- Fxn: implicated via orthology, IEA based on FXN (Hsa)
- Hadh: implicated via orthology, IEA based on HADH (Hsa)
- Rps6kb1 (ribosomal protein S6 kinase B1): marker, IEP PMID:15692808
- Prl2b1: marker via orthology, IEA based on PRL (Hsa)
- Rrad: implicated via orthology, IEA based on RRAD (Hsa)
- Fabp2: implicated via orthology, IEA based on FABP2 (Hsa)
- Lta: implicated via orthology, IEA based on LTA (Hsa)
- Mir155: marker via orthology, IEA based on MIR155 (Hsa)
- Pmch: implicated, IDA PMID:16002548
- Capn10: implicated via orthology, IEA based on CAPN10 (Hsa)
- Si: marker, IEP PMID:9878708
- Scd: marker, IEP PMID:16284748; IEP PMID:26394137
- Apoc1: implicated via orthology, IEA based on APOC1 (Hsa)
- Thbd: marker via orthology, IEA based on THBD (Hsa)
- F7: marker via orthology, IEA based on F7 (Hsa)
- Adrb3 (adrenoceptor beta 3): implicated via orthology, IEA based on ADRB3 (Hsa)
- Ins2: implicated via orthology, IEA based on INS (Hsa)
- Sbf1: implicated, IAGP PMID:11175782
- Rela: marker, IEP PMID:18073321
- Adora1: implicated, IDA PMID:15220221 | implicated via orthology, IEA based on ADORA1 (Hsa)
- Adm: marker via orthology, IEA based on ADM (Hsa)
- Mfn2: marker, IEP PMID:24715199
- Ins1 (insulin 1): implicated via orthology, IEA based on INS (Hsa)
- Igfbp6: implicated via orthology, IEA based on IGFBP6 (Hsa)
- Mifl3: marker via orthology, IEA based on MIF (Hsa)
- C1r: marker via orthology, IEA based on C1R (Hsa)
- Tbc1d4: implicated via orthology, IEA based on TBC1D4 (Hsa)
- Gpam: marker, IEP PMID:26394137
- G6pd: marker, IEP PMID:23015612
- Hnf1a: marker via orthology, IEA based on HNF1A (Hsa)
- Prl7a4: marker via orthology, IEA based on PRL (Hsa)
- Klk1: implicated via orthology, IEA based on KLK1 (Hsa)
- Prl3d4: marker via orthology, IEA based on PRL (Hsa)
- Tfap2b: implicated via orthology, IEA based on TFAP2B (Hsa)
- Ahsg: marker via orthology, IEA based on AHSG (Hsa)
- Serpinf1: marker via orthology, IEA based on SERPINF1 (Hsa) | implicated, IDA PMID:24288442
- Adrb2: implicated, IDA PMID:11510954 | implicated via orthology, IEA based on ADRB2 (Hsa)
- Nppb: marker via orthology, IEA based on NPPB (Hsa)
- Mlycd: marker, IEP PMID:26394137
- Retn: marker via orthology, IEA based on RETN (Hsa)
- Dio2: implicated via orthology, IEA based on DIO2 (Hsa)
- Gnb3: implicated via orthology, IEA based on GNB3 (Hsa)
- Slc27a4: marker via orthology, IEA based on SLC27A4 (Hsa)
- Insr: marker, IEP PMID:26300412; IEP PMID:23538485
- Npy5r: implicated, IDA PMID:15187000
- Plac8: marker, IEP PMID:26296322
- Tnfrsf11b: marker via orthology, IEA based on TNFRSF11B (Hsa)
- Bdkrb1 (bradykinin receptor B1): implicated, IMP PMID:17618300 | marker, IEP PMID:17988733
- Drd1: marker, IEP PMID:15798088
- Cnr1: implicated, IMP PMID:19553924
- Slc27a1 (solute carrier family 27 member 1): marker, IEP PMID:15281014 | implicated, IDA PMID:17400720

Further genes annotated to more specific terms (18):
Acsm3 Atp2a2 Bax Bcl2 Cela2a Ctf1 Ddx17 Ddx5 Dyrk1b Fadd Gucy2c Lpl Neil1 Prkci Sirt3 Slc2a9 Tmem18 Tp53inp1
